# Ciliated cell, Airway epithelium

Organism: Homo sapiens
Source: CellMarker 2.0
Tissue: Airway epithelium
Condition: normal

Marker genes (16):
- TUBB4B (tubulin beta 4B class IVb): review (PMID 33442032)
- LRRIQ1 (leucine rich repeats and IQ motif containing 1): review (PMID 33442032)
- CAPS (calcyphosine): review (PMID 33442032)
- DNAH12 (dynein axonemal heavy chain 12): review (PMID 33442032)
- SNTN (sentan, cilia apical structure protein): review (PMID 33442032)
- CFAP263 (cilia and flagella associated protein 263): experiment (PMID 33730024)
- DRC12 (dynein regulatory complex subunit 12 homolog): experiment (PMID 33730024)
- FOXJ1 (forkhead box J1): experiment (PMID 33321047, 33730024); review (PMID 33442032)
- CFAP144 (cilia and flagella associated protein 144): review (PMID 33442032)
- CIMAP3 (ciliary microtubule associated protein 3): review (PMID 33442032)
- DNAH5 (dynein axonemal heavy chain 5): review (PMID 33442032)
- TSPAN1 (tetraspanin 1): review (PMID 33442032)
- TPPP3 (tubulin polymerization promoting protein family member 3): review (PMID 33442032)
- MLF1 (myeloid leukemia factor 1): experiment (PMID 33730024)
- LZTFL1 (leucine zipper transcription factor like 1): experiment (PMID 33730024)
- CIMIP1 (ciliary microtubule inner protein 1): review (PMID 33442032)

Cell Ontology: CL:0000064
Papers: Mapping development of the human intestinal niche at single cell resolution. American journal of respiratory and critical care medicine 2020 (PMID 33321047) | Regulation of immune responses by the airway epithelial cell landscape. Nature reviews. Immunology 2021 (PMID 33442032) | Single-cell longitudinal analysis of SARS-CoV-2 infection in human airway epithelium identifies target cells, alterations in gene expression, and cell state changes. PLoS biology 2021 (PMID 33730024)
